Organism: Homo sapiens
Source: Harmonizome dataset COMPARTMENTS Text-mining Protein Localization Evidence Scores
Set type: cellular component
Association: protein-cellular component associations from automated text-mining of biomedical literature
Measurement: association by text-mining

Genes (45):
CYP26A1, PCK2, PCK1, EFS, SPX, GPR152, GLDC, TGM1, YME1L1, HSPB8, HAO1, HAO2, MGAM, CXXC5, DECR1, BFSP2, EXTL3, SYTL4, PDP1, DHRS2, VPS72, SFTPA1, CAT, CHRM2, ASS1,
GP1BA, CUL2, MPG, RPH3A, MPIG6B, SMAD4, SRRM1, MDH2, LARS1, MDH1, DNAH8, FES, UQCRFS1, ALLC, SOD2, TXN, SLC25A16, CSN2, PRDX5, RAB27A

Gene list: granum
Distinct stack of lamellae seen within chloroplasts. Grana contain the pigments, electron transfer compounds, and enzymes essential to the light-dependent reactions of photosynthesis. (Gene Ontology, GO_0009542)
